negative regulation of chromosome organization
Homo sapiens, Harmonizome dataset GO Biological Process Annotations 2025

Any process that stops, prevents or reduces the frequency, rate or extent of chromosome organization. (Gene Ontology, GO_2001251)

Link: http://amigo.geneontology.org/amigo/term/GO:2001251
Set type: biological process
Association: gene-biological process associations from curated gene annotations
Measurement: association by literature curation

Genes (8):
TERF2IP TERF2 ERCC1 SETMAR ERCC4 ESPL1 WAPL SRC
